microRNA set: WP289 Myometrial Relaxation and Contraction Pathways
Species: Homo sapiens
Database: miEAA, miRWalk Pathways mature

microRNAs (152):
hsa-let-7a-5p, hsa-let-7b-5p, hsa-let-7c-5p, hsa-let-7d-5p, hsa-let-7e-5p, hsa-let-7f-5p, hsa-miR-1-3p, hsa-miR-100-5p, hsa-miR-101-3p, hsa-miR-103a-3p, hsa-miR-106a-5p, hsa-miR-10a-5p, hsa-miR-10b-5p, hsa-miR-1180-3p, hsa-miR-122-5p, hsa-miR-1226-3p, hsa-miR-1227-3p, hsa-miR-1229-3p, hsa-miR-124-3p, hsa-miR-125a-5p, hsa-miR-125b-5p, hsa-miR-126-3p, hsa-miR-1260b, hsa-miR-128-3p, hsa-miR-1295a,
hsa-miR-1296-5p, hsa-miR-1301-3p, hsa-miR-1303, hsa-miR-1307-3p, hsa-miR-130b-3p, hsa-miR-132-5p, hsa-miR-133a-3p, hsa-miR-139-5p, hsa-miR-140-5p, hsa-miR-141-3p, hsa-miR-142-3p, hsa-miR-146a-5p, hsa-miR-146b-5p, hsa-miR-148a-3p, hsa-miR-149-5p, hsa-miR-155-5p, hsa-miR-15a-5p, hsa-miR-15b-5p, hsa-miR-16-5p, hsa-miR-17-3p, hsa-miR-17-5p, hsa-miR-181a-5p, hsa-miR-182-5p, hsa-miR-186-5p, hsa-miR-18a-3p,
hsa-miR-18a-5p, hsa-miR-1910-5p, hsa-miR-1914-3p, hsa-miR-192-5p, hsa-miR-193b-3p, hsa-miR-196a-5p, hsa-miR-196b-5p, hsa-miR-197-3p, hsa-miR-199a-3p, hsa-miR-199a-5p, hsa-miR-19a-3p, hsa-miR-19b-3p, hsa-miR-200b-3p, hsa-miR-200c-3p, hsa-miR-203a-3p, hsa-miR-204-5p, hsa-miR-205-5p, hsa-miR-206, hsa-miR-21-5p, hsa-miR-210-3p, hsa-miR-214-3p, hsa-miR-215-5p, hsa-miR-218-5p, hsa-miR-219a-5p, hsa-miR-22-3p,
hsa-miR-221-3p, hsa-miR-222-3p, hsa-miR-23a-3p, hsa-miR-23a-5p, hsa-miR-23b-3p, hsa-miR-24-2-5p, hsa-miR-25-3p, hsa-miR-26a-5p, hsa-miR-26b-5p, hsa-miR-27a-3p, hsa-miR-27b-3p, hsa-miR-29b-3p, hsa-miR-29c-3p, hsa-miR-30a-3p, hsa-miR-30a-5p, hsa-miR-30e-3p, hsa-miR-31-5p, hsa-miR-3176, hsa-miR-32-5p, hsa-miR-320a-3p, hsa-miR-320b, hsa-miR-324-3p, hsa-miR-324-5p, hsa-miR-326, hsa-miR-328-3p,
hsa-miR-330-5p, hsa-miR-331-3p, hsa-miR-331-5p, hsa-miR-335-5p, hsa-miR-33a-5p, hsa-miR-33b-5p, hsa-miR-340-3p, hsa-miR-340-5p, hsa-miR-342-3p, hsa-miR-346, hsa-miR-34a-5p, hsa-miR-34b-5p, hsa-miR-361-5p, hsa-miR-365a-3p, hsa-miR-374b-5p, hsa-miR-375-3p, hsa-miR-378a-3p, hsa-miR-378a-5p, hsa-miR-421, hsa-miR-423-3p, hsa-miR-423-5p, hsa-miR-424-5p, hsa-miR-425-5p, hsa-miR-455-3p, hsa-miR-484,
hsa-miR-505-3p, hsa-miR-589-3p, hsa-miR-590-3p, hsa-miR-598-3p, hsa-miR-615-3p, hsa-miR-625-5p, hsa-miR-644a, hsa-miR-652-3p, hsa-miR-671-5p, hsa-miR-7-5p, hsa-miR-744-3p, hsa-miR-744-5p, hsa-miR-769-3p, hsa-miR-877-3p, hsa-miR-877-5p, hsa-miR-9-5p, hsa-miR-92a-3p, hsa-miR-92b-3p, hsa-miR-93-3p, hsa-miR-93-5p, hsa-miR-935, hsa-miR-941, hsa-miR-96-5p, hsa-miR-98-5p, hsa-miR-99a-5p,
hsa-miR-99b-3p, hsa-miR-99b-5p
